# LBD2 (AT1G06280) (part 3 of 5)

Organism: Arabidopsis thaliana
Source: AGRIS AtRegNet

DAP-seq targets, PMID 27203113, continued:
AT4G01090, AT4G03811, AT2G40460, AT5G53905, APL, HSP60, AT4G25090, AT2G46494, AT3G43510, NPC5, AT3G06840, AT5G25500, AT1G14390, CYS2, AT2G18630, CLPC1, DGL, AT1G72350, AT3G18310, AT5G07890, OFP16, AT1G48860, AT3G03670, AT2G29780, UGT85A7,
AT5G52770, NDA1, AT5G38810, AT4G31490, AT2G30780, AT4G09170, AT3G04650, AT1G16080, AT5G18470, CYP705A21, AT4G34310, AT2G32380, AT5G43660, FIO1, AT5G57567, AT5G07950, AT2G47210, AGP10, CAM5, AT2G43420, CXE12, AT3G27325, PRR5, AT1G77095, AT5G13230,
AT4G35750, AT5G66675, AMY3, AT3G12190, AT5G44400, AT1G21220, POLGAMMA1, AT4G10030, EXPA17, BIOF, PP2-A14, ABI3, CP1, XW6, GEM, Plsp2A, CUL4, AT2G02795, CNX7, AT1G21740, AT5G01350, CPSF73-II, HAI2, AT3G62580, AT1G45165,
AT1G78260, NUDT4, AT2G01050, AT1G10865, MOL1, AT5G26260, CUL3, AOX2, MGP2, OPCL1, AT5G53830, AT5G09430, ATMS1, XTR6, AT2G36470, AT5G26190, RAB1C, AT4G32030, UBP4, AT3G47610, AGP24, AT1G26530, ABCB29, EGY1, DSPTP1,
AT1G21660, AT3G29070, AT3G62710, SUVR2, AT2G32070, AT1G17310, AT4G39610, FLA11, WRKY62, LECRKA4.1, CYP81D3, SAP7, AT5G47610, AUF2, AT5G61470, CRF2, AT2G34990, AT2G37880, AT4G14420, HAI1, AT3G60990, AT5G41540, AT4G26965, AT4G06598, AT3G30390,
HMGB6, MYB115, MYB73, AT5G26180, AT1G12120, AT1G67930, TLP-3, RVE8, SULTR1;1, AT1G72490, AT4G30770, FLR1, AT1G05030, AT5G41755, GRX480, AS2, AT3G56060, ABCB7, THY-2, AT3G53320, AT1G75335, RUL1, PUM20, AT3G31023, AT5G56190,
BGLU24, AT3G06390, OASA2, LOX4, AT5G48630, AT3G53600, BAG4, GNA1, AT5G58810, AT1G76110, AT3G57680, PHT1;8, SIR, AT3G52550, AT2G17705, AT5G11720, AT5G60800, AT5G66780, CLV1, AT3G23020, AT1G01453, CHX6A, AT3G02430, PCNA1, BPM4,
AT1G31050, IND, ASE2, AT5G14720, AT1G53980, PAP9, AT5G11470, WRKY26, AT3G25130, RUG3, AT1G64890, NAC001, AT5G02830, AT5G35740, AT3G61490, AT2G37800, AT2G32470, G18E, AT5G53080, NAC090, AT1G10690, AT3G48860, XPB2, ESP4, SFR6,
SPHK2, HB16, AT5G45850, NF-YB2, AT-HSFB2B, AT1G34500, SDG29, AT2G39620, AT4G29520, AT5G66558, AT5G06060, AT5G54550, AT4G37660, AT5G20500, IQD3, AT4G07950, AT4G25160, AT4G05220, EXO70F1, AT1G24733, NAGS2, GSTU19, AT5G56730, AT3G05050, AT3G16280,
SIRANBP, SBE2.2, AT1G48650, AT2G19310, AT3G03990, AT1G58025, UKL2, AT2G46150, YUC2, AT2G36370, RLP37, AT5G67510, AT5G49920, AT5G44760, TLP2, KP1, AT4G39680, ZIP5, FLD, AT3G07030, TRM28, EMB3010, AT3G28270, SPL14, HPT1,
SPS2F, CESA4, AT5G20880, AT2G39000, AOAT2, FLA13, NAC080, OFP6, NCED6, AT1G56423, AT4G25290, AT2G42460, TAF4B, AT4G36195, AT3G22910, AT1G18460, AT4G29281, AT1G71500, RIE1, AT1G72870, AT5G02090, AT1G55365, AT3G04150, AT1G02080, AT5G38700,
GRP23, BZIP28, UGT74F1, MAMI, AT2G04820, AT4G26860, AT4G38552, AT3G51010, NRPB3, AT3G09280, AT3G47130, ROD1, AT1G11770, AT1G56380, AT3G16850, AT1G30150, AT5G47690, AT4G16563, AT1G74750, NdhS, DIS1, AT1G48095, MT2A, AT3G54460, AT2G45220,
AT3G19370, AT5G17750, AT1G14490, SHW1, CPK33, AT3G45990, AT4G34881, AT3G23660, ZFHD1, FAR4, AT5G35375, AT2G32430, CYP71B3, AT1G11340, AT2G45600, CYP94B1, AT1G61790, AT3G44830, AT5G43450, AT3G01830, AT1G24560, AT2G30480, AT5G62290, CPUORF7, MPK20,
pEARLI4, RBP47A, AT5G04480, GAUT15, AT4G09090, LDL2, AT1G25275, AT1G27090, AT1G72800, RPT2b, PHOS32, AGD7, D6PKL2, AT1G62970, YSL2, mtLPD2, AT2G10931, AT5G44040, AT1G11220, MRL7, CERK1, sks11, AT2G05765, AT1G21300, AT1G20490,
CCD7, CCP2, AT5G61950, PDV2, ATX2, MAPKKK20, CYCD3;1, AT5G37351, AT1G77310, AT3G15090, AT1G16000, AT3G09490, AT4G10010, AT1G29180, CLE43, PIRL1, MIR413, YUC11, AT1G59850, AT1G43600, AT3G16530, AT5G16090, PKT4, GAE3, AT3G04903,
GA20OX1, AT2G37200, AT3G56600, AT2G26355, AT5G57345, AT3G48640, KAT3, AT1G55207, AT1G24485, CS26, AT5G61360, AT1G05660, AT5G48460, AT3G21781, TAF12, AT5G42210, AT1G05960, PUP1, AT2G16050, AT5G05890, AT3G45810, AT5G64820, AT5G65900, AT3G56580, AT5G47030,
HIPP20, AT5G24000, NCLPP7, HSK, MIR319a, AT4G01910, SEP2, AT5G07980, AT1G28260, AT1G18720, AT4G14230, PUP5, ATCS, MYB109, AT1G07200, AT2G36680, GH9B13, AT5G60750, AT3G15280, AGL93, AT4G32605, ABCB1, EMB2816, MYB66, AT3G42052,
AT5G53800, AT1G18560, AT2G41410, TIM44-1, AT2G02160, TBP1, AT1G21000, AT1G49330, PUR7, AT3G50340, AT2G43890, AT2G43180, AT2G21380, PP2-A9, AT3G07565, AT5G62570, AT3G17520, RING1, HKL1, HCA2, NF-YA10, AT2G45135, RARE1, AT1G24230, PUM14,
AT3G10100, AT1G61890, AT5G64480, AT1G73430, PAL3, AT1G22520, NAC028, PRF3, AT3G61010, BAK1, LSH5, MES13, AT1G67280, ERF104, AT3G59110, AT5G06700, AT5G65170, AT5G06265, AT4G17860, AT1G66990, COL2, AT5G16680, VTE5, HIPP21, AT1G34545,
AT3G20820, PUP18, UGT84B2, AFB4, PG2, FUM1, SYP121, CLE11, ARC3, AT2G07689, AT5G55050, ACA4, AT5G37445, EMB2762, AT5G01715, AT1G22950, CYP705A23, AT3G53630, AT4G32590, AT5G08570, AT5G35205, NAS4, AT5G48800, NOV, AT4G24110,
AT5G65687, AT4G22730, AT5G18202, AT5G22450, AT3G17090, TPPF, AT3G57490, ASL1, NAC010, ATLP-1, RALFL31, UBA 2, AT3G62310, FaTA, FLS3, AT1G10330, AT1G66910, Hsp89.1, AT4G36850, MYB28, HDA6, SIGE, AT1G04030, MED9, ATL43,
AT3G25660, AT2G17020, AT3G14700, NPG1, AT4G26280, NAC069, AT2G46620, AT3G24670, AT1G02260, CYP81D2, AT5G01740, AT4G14380, AT5G22690, AT5G26960, AT5G44540, AT3G07440, AT5G56260, AT2G03260, EICBP.B, AT3G14240, AT3G02510, CRF10, XRI1, AT5G31804, SIEL,
AT3G44420, AT5G11710, AT1G10530, AT1G31240, AT3G53330, AT1G77655, AT3G50990, AT1G28810, AT3G05990, NHL2, AT3G17130, AT1G50660, AT5G55045, AT5G25200, AT4G29610, ACR12, AT3G48770, AT2G47960, AT5G39890, AT2G18465, AT3G20360, AT1G21010, AT4G35680, AT1G34020, NRS/ER,
PIP5K6, AT3G47170, AT3G16040, AT1G02650, AT4G00890, AT1G36992, AT5G04780, AT4G26910, AT5G11840, XT2, AT4G21580, Fes1B, TPK4, D27, ACBP2, AT4G01870, AT3G56080, G1, GAI, AT2G03000, ATGA2OX1, AT2G35050, AT1G63600, AT2G17670, AQI,
SERPIN1, AT3G05685, AT3G50850, emb2734, AT5G52450, ESD4, AT5G20670, RPS15, AT1G19740, FRS8, AT3G46570, AT5G11910, ECA1, AT5G64343, ENODL2, GPX4, PEX10, LPP4, NFU4, CYP707A4, SPDS1, AT4G12070, AT1G30550, AT2G20500, AT5G16220,
AT2G02440, AT1G04840, AT5G58800, UBC27, AT3G62190, AT5G08600, AT3G14981, AT3G57790, AT5G18880, AT3G18190, MEMB12, AT5G60670, SS1, ALATS, AT1G06360, AT1G02110, DAF1, AT3G52760, SBI1, AT1G57775, AT5G59360, AT5G08200, FTM1, AT1G09200, AT3G51190,
BRG2, AT5G44410, AT3G56810, AT2G39320, AT2G07704, AT1G09130, AT4G36600, PAO5, SDD1, TRB2, AT5G19110, NET1A, AT3G24420, PTAC3, CBF4, SYNC1, smB, AT5G03250, CYSD2, C/VIF1, ACR11, AT3G46080, AT4G09690, AT1G77480, FLDH,
AT1G35560, AT5G11420, AT3G50390, PYRD, AT3G51290, RANGAP2, AT4G20880, AT1G65720, CSP41A, ATPI4K ALPHA, WRKY11, AT2G36320, BBX18, AT2G03230, AT3G01085, TTL4, AT1G66920, AT1G22510, APO1, AT5G54950, AT5G14390, MYB117, ERF8, LAC10, AT1G50830,
AT1G67580, AT2G40815, AT2G25200, AT2G42350, AT1G32360, MEE60, AT1G31175, AT2G39040, AT2G01920, AT1G33930, GALS1, AT1G54540, AT3G41768, UGT85A2, AT2G19893, AT4G35733, LRX1, AT3G46370, AT2G34230, AT1G15920, OPT6, AT3G01430, AT5G01200, AT2G35345, AT3G42850,
AT1G11560, AT4G32060, AT1G24265, SFP1, AT1G17430, AT3G57580, AT2G01410, AT2G18910, MYB30, AT5G53592, AT3G10440, AT4G21950, AT5G27900, ABI2, AT5G24318, AT2G14115, RAB11c, COL3, AT1G52590, AT3G02120, AT4G14530, PyrD, AT1G76920, AT5G56960, AT3G46110,
AT1G44740, AT3G46990, AT3G52730, COBL1, TBL38, AT5G12450, AMSH3, AT5G60080, AT1G54520, MYB68, AT2G18590, AT2G33420, AT3G06335, CID12, KCO6, AT4G18690, AT5G57410, AT3G27027, AT5G60060, ACT7, GATL7, AT3G15450, AT4G18596, RLP52, AT3G25030,
BG_PPAP, AT1G23000, AT4G32050, AT2G43470, RP2, AT1G63860, AT3G15935, AT5G48530, RCN1, ERF12, AT3G02670, SUA, AT3G20650, AT1G68620, AtkdsA1, AT1G60995, AT4G13100, AT2G18070, SCL21, AT3G13950, AT2G24750, AT5G24890, AT5G62200, AT2G14460, AT4G38700,
AT5G47440, CSY2, AT3G45095, AT5G42220, AT5G22480, GAD4, AT3G61300, AT3G48020, NPQ7, AT5G15870, AT4G25180, HMG1, AT1G22350, AT4G05160, AT1G09220, AT3G53930, EC1.5, AT5G07340, AT5G47830, AT3G54940, AT5G57950, NPQ6, ALG10, BAG3, AT1G51820,
MIR858a, AT1G75960, SMO2-1, AT1G22910, TPPG, AT5G05910, iqd21, NHL3, PUP15, AT2G21720, AT3G57780, AT3G30520, AT5G39250, CYP705A30, BXL2, NRPB8B, ACX6, AT4G09875, AT2G35820, AT1G65560, CCA1, AT2G43800, AT5G17090, AT4G29570, scpl25,
TGA9, AT5G55560, AT2G02170, AT4G25020, AT3G02250, AT5G62627, PEI1, GRP7, AT2G10950, AT5G38710, AT1G20310, AT3G12150, AT4G20820, AT1G20760, AT3G09190, MKK4, AT1G80180, PUB23, AT1G09820, AT2G17830, AT4G23110, UGT74E2, ZYP1b, UMAMIT30, CYP705A15,
AT3G10580, GIL1, AT3G58730, PAN, AT1G04990, MAP65-4, MSRB2, AT3G53220, AT5G55855, AT5G38360, AT5G41685, AT4G35880, AT1G52640, HDG8, AT1G76370, CER9, AT1G64610, PFA-DSP1, AT4G22030, AT5G44150, AT3G45720, DIT2.1, AT1G68862, AT1G02570, AT2G28680,
AT1G75050, ATG18B, AT5G04680, HSA32, AT4G03620, AT5G07870, ABCG19, AT3G25573, AT5G57130, cPT4, NHL8, AT5G51105, AP4.3A, RABA6b, MIR172d, AT3G26085, XTH16, NOXY38, AT5G26617, IQD22, AT1G16820, AT1G33265, GDU3, AT5G18350, AT5G62510,
AT3G10470, CHX24, AT3G22010, AT1G21200, AT1G64450, AT2G32350, JAL34, AT4G00610, AT4G11500, PME5, AT3G17998, AT5G03377, AT4G19510, AT5G03370, FBA2, AT2G17300, AT4G36440, HCF101, AT5G17830, LACS8, GSTF11, AT1G14755, PDE312, AT5G11770, DIN10,
AT1G22420, AT1G77885, AT1G48750, PHT3;3, AT1G12440, AT3G07500, PERK15, HB53, AT4G17975, AT3G13410, AT3G59290, AT3G25805, AT3G04930, TIC, AT2G15345, PAKRP1, AT1G32710, AT5G52550, AT2G41080, EDA9, BSL3, AT5G45520, AT4G14622, SPL11, TUB8,
LOG8, LBD4, LEA3, MRH6, MRL1, RCD1, BIA1, AT5G42170, AT4G01985, AT1G49370, AT1G56233, SSI2, AT5G22120, DIN2, MYB81, PPT1, RBP45B, HMT2, AT3G11630, AT3G57800, AT2G36030, AT3G47000, AT5G41330, AT1G62410, AT3G27500,
GH3.3, AT3G59230, ILL2, ACS8, BGAL9, AT3G06320, NF-YA6, AT5G07030, BETA-VPE, AT3G49060, AT5G20810, FACT, AT5G42635, NUA, AT4G33970, AT4G19520, AT4G20040, TOC75-III, AT1G33330, FBS3, AT3G45020, SUS3, AT2G26610, AT5G47540, AT4G08090,
AT5G22890, AT4G02820, AT2G46735, AT4G00700, AT5G33382, AT4G36820, ABCG21, AT2G36090, AT5G63550, AT3G17410, AT1G13880, IQD23, NANA, AT5G61940, PFK7, AT3G15250, AT1G21350, AT5G26290, PUB25, SIP1A, AT1G62820, AT4G18330, AT3G59130, AT5G44170, AT4G19191,
AT3G09032, AT3G46220, Tic22-III, AT5G35631, AT1G05270, FANCM, AT3G48490, AT5G26250, HAT22, BUD2, HB-12, AT3G46840, RPL16A, ATK1, WOX11, AT5G23760, AT3G11470, VTC4, PCK1, AT2G18245, EMB3003, AT5G52530, AT1G55535, ARI3, AT1G67626,
AT3G57340, GLB1, MYB2, SAC51, AT3G59840, AT5G65740, AT3G26922, ATLIG4, AT2G46915, AT1G08440, AT5G19025, AT1G17030, AT2G15320, OLEO3, AT2G23673, COP8, AT4G01935, AT5G64160, AT5G59080, AT5G11425, GATA23, AT1G17010, SADHU7-1, GrxC5, AT5G06180,
AT3G19800, ARO2, ICK1, LCR6, AT1G11050, AT5G43000, UPL5, EFS, DEG8, AT2G32970, AT3G04160, AT4G30840, MOP10, FLA17, PHS2, STP11, AT4G16444, TRX z, AT1G52300, AT3G19020, KCS18, TAFII21, AT1G06890, AT5G64341, AT1G78070,
AT1G19715, AT2G36240, AT5G39785, AT5G59680, TSC10A, IQD18, LCR66, AT2G42750, AT5G18980, AT3G04715, PCFS4, AT2G20940, UCL1, PHI-1, AT5G26320, AT4G20200, AT5G24390, AT1G04300, AT4G22250, AT3G11490, AT3G50380, AT3G53370, AT5G16410, AT3G50900, AT3G56540,
AT1G72100, AT4G24480, HVA22F, AT5G55505, AT3G18180, BBX12, PP2CG1, LFY, AT1G22720, AT2G31215, AT5G17270, AT4G16220, AT4G26490, HIPP25, AT1G80230, PEX11C, RBOHB, GCP4, AT4G38200, AT2G33855, AT1G10790, AT4G29450, HSP17.6II, AT5G62730, AT2G30270,
EMB1135, FLS2, TTN9, TCP14, AT3G07300, AT4G34750, AT3G50925, AT1G52270, AT1G77260, LBD31, scpl42, AGL46, AT1G48745, GRF9, PSK2, NUDX23, SYNC3, AT5G07670, AT3G60410, XTH3, AT4G06744, YLMG1-1, GAE5, PDF1B, EDL3,
MT2B, ESL1, GCL2, AT5G42090, AT5G37400, AT4G27660, AT3G15630, SUVH9, FKGP, FRO3, AT1G09400, AT5G13210, APE2, XIE, AT5G13920, PYL1, AT1G21280, CAD1, AT4G03376, AT1G62270, AT1G48560, AT1G26590, ORP2A, AT1G18830, AT3G25960,
ACT11, AT2G07042, PPa6, AT1G19880, ABCB20, AT5G03490, ERD9, CYP710A2, AT4G26095, AT3G13630, IPT1, SAMC1, COB, AT3G15530, AT3G11830, HB4, RLP19, TPL, HEN4, AT4G38940, AT3G21040, C/VIF2, AT5G19485, KCS1, AT1G42980,
PH1, DGD1, EMB1241, AT2G35580, AT3G49900, ROP1, HA3, AT5G08770, AT4G35240, LRX2, AT3G29170, AT3G02370, SLD5, AT1G52310, AT2G23820, AT3G29110, CYP705A5, AT5G38620, OFP11, AT1G32585, AATP1, CYP81D11, AT5G37478, AT1G53780, WOX5,
AT4G02940, FIB2, AT2G36895, AT2G29430, AT1G66480, Rap2.6L, AO, AT3G29187, NRAMP6, AT5G64816, AT1G12830, MAP70-1, UMAMIT13, AT1G42470, RLT2, SUC2, AT5G25290, AT3G47030, ERF5, MIR447a, CYP76C5, MLH1, AT5G23240, AT2G04840, AT1G01355,
AT4G16030, CYP81D1, AT3G11110, EMB975, AT2G46850, AT5G23903, FY, AT3G20850, AT1G77170, HST, AT4G12230, PIN7, AT5G59100, RHL1, YUC9, AT3G47840, ATSAC1B, AT5G24170, AT1G80780, GA2OX2, AT2G30650, AT5G37170, SAMDC, AT1G77830, bZIP52,
AT1G27420, GMI1, AT5G48430, CYP86C3, AT3G22550, UGT73B3, AT3G22510, LRL2, LUP1, PANK2, AT1G63205, GSTL2, AT4G05150, HCHIB, AT2G32750, AT5G13340, AT2G41330, BSK10, SNF7.2, LAC5, AT1G19000, NLM1, AT4G12370, AT4G23580, PUR2,
PMSR1, GUT1, AT5G59700, AT1G24095, AT3G59890, AT5G39670, MSR2, AT2G25430, DOF2, AT2G19650, HIS1-3, AT5G12890, AT5G59660, AT5G18590, AT2G17110, AT5G08270, CPZ, RSR4, AT3G53810, AT2G27580, AT5G01980, GONST4, AT2G20010, AT3G24710, AT3G49050,
FMO, AT5G18200, ZFN2, AT4G38900, ZIF1, AT1G23200, MPL1, MEF9, AT2G34270, emb1796, AT3G20640, AT3G13340, AT3G58400, AT3G33103, RALFL24, ROS3, AT3G53680, LOX3, AT5G56770, PD1, CAMS1, PIF7, AT5G37420, AT5G66830, AT2G17240,
AT2G04410, AT1G31335, AT3G08910, AT1G35660, FRS12, SHR, AT2G39430, AT5G11140, ACBP3, SDR2, MSL4, PAB4, emb2004, AT3G53970, GulLO6, CAX4, AT2G19806, RGL2, AT1G14686, AT1G79245, AT1G60783, EDS1, AT5G20940, AT5G18390, bZIP5,
AT3G09200, AT5G10340, B70, AT2G28770, GID1C, AT1G09390, OBP2, AT2G47560, AT1G05370, NADK3, MYB47, UBA1A, PDH-E1 ALPHA, AT3G23750, AT1G71865, RFI2, UPL4, PFA-DSP5, UGT71B5, AT3G09000, PDE149, KICP-02, CYP71A25, JAZ6, AT5G49860,
BGLU16, AT2G26840, SLP2, AT1G17350, AT3G05390, AT3G58520, AT2G05441, AT59, AT5G65650, AT2G28600, AT2G22600, YAK1, AT2G36430, AT1G50750, AT4G01490, AT5G23700, AT1G70250, GSTF10, COR413-PM2, AT5G44350, AT3G62010, AT2G05220, TUA4, EMB25, RPL,
FMO GS-OX2, ARI12, AT3G60800, PAP17, PPD1, AT5G02850, PDF1A, AT3G24250, RAP2.12, AT1G30757, AT5G54880, CYP709B1, AT1G61460, AT1G67460, AT4G00030, CYCP1;1, PHT4;1, SADHU6-1, THA1, AT1G80140, PKP-ALPHA, RHF2A, AT2G14220, AT2G29660, FWA,
MES8, AT3G48420, AT2G21440, TEL2, AT2G25740, RDM1, AT3G57980, RALFL17, AT3G13760, RD19, AT5G35160, AT2G38780, WRKY42, AT3G10526, ZIP9, HR2, AT1G80530, AT3G58630, MIPS3, PCL1, AT1G04670, ACA.l, AT5G09510, TSPO, AT4G01740,
AT2G41190, CRK40, AT3G26560, EMB1270, AKN2, SRFR1, AT2G44383, FTSH1, AT2G37190, AT4G14990, VPS20.2, AKR4C11, RUS6, AT5G23535, GATL10, AT2G03140, AT5G21070, TH8, AT1G68680, AT3G58940, AT1G18280, GAE6, AT5G48420, ATG10, AT2G47340,
AT1G66220, PLDALPHA3, AT1G15140, MUG1, SYTA, COPT4, APC4, RTL3, AT3G19663, AT3G17850, AT2G27390, AGP2, AT5G53730, AT4G01865, AT1G77200, ADF4, AT3G17940, AT3G22968, SIS3, AT1G78210, AT3G53040, AT1G12990, SWEET10, YUC7, SHL1,
AT5G45910, AT5G22170, GAT1_2.1, AT1G31355, AT3G59040, AT3G16330, AT2G20690, HCF164, AT3G22560, AT5G39590, RLP29, AT1G05950, AT3G45040, bZIP43, AT3G29644, PUM21, AT5G62370, AT5G07090, AT3G60660, LSH6, PBF1, AT2G32295, CHR23, AT3G45900, AT2G23200,
TK1a, CBP60G, AT3G19120, AT4G03100, AT2G39690, AT5G01320, RIP4, AT1G10980, AGL104, SUE4, AT4G14090, APS2, AT5G47350, AT5G04347, AT1G24650, NBR1, AT5G46910, AT5G13810, AT3G01930, AT3G07640, SLO1, AT1G79660, AT5G16030, CDKB1;2, TAPX,
AT1G09190, AT1G30515, AT1G04420, AT3G11920, AT2G19260, AT1G70350, GCP1, AT3G01720, AT1G10750, DIR6, AT5G42655, DJ1B, AT4G14805, ICME-LIKE1, AT4G16660, AT2G43465, AT1G22540, AT1G27180, AT2G38970, AT1G67410, AT5G01970, DES-1-LIKE, NRT2.6, KEG, ARK2,
AT3G23840, PHOS34, CCR3, JR1, AT5G03140, AT1G10340, RLP36, AT5G05310, RHS14, AT1G77330, RHS16, BEH4, AT4G29020, AT2G39415, AT1G66450, PELPK1, AT1G67480, AT4G25330, emb2738, CRSH, AT2G18670, AT4G19720, AT3G06880, AT5G03830, AT3G09550,
AT1G30590, RUG2, AT2G26720, INV-E, AT4G15955, AT5G38550, AT1G10538, AT1G03010, AT3G51150, AT2G05590, ZIP12, GPDHp, AT1G22110, PRA1.B2, LCR69, AT4G26960, GATA5, NIP6;1, CAK1AT, AT1G77010, AT5G16720, GRP2, AGP6, AT2G15610, AT4G00290,
AT5G14700, CYP90D1, AT5G27970, AT1G28020, AT1G30290, AT4G24370, AT2G26730, AT3G26100, CNGC18, SCN1, SUS2, NQR, AT1G63750, SARA1A, AT3G49280, AT1G55760, PUB13, AT4G28890, AT2G27090, AT1G49020, AT3G17950, AT1G23201, AT1G66720, CRU2, AT2G27270,
SBP3, AT3G61820, AT3G06830, AT1G15130, AT4G39360, PAD4, AT5G35180, AT1G21960, GALK, WEE1, AT5G15190, AT1G12050, AT5G67620, BAM1, AT2G37435, AT5G24100, AT1G77250, AT3G55420, AT3G16210, bHLH39, PDIL1-5, PS1, AT1G11040, CHX15, POR,
ANNAT1, AT5G65570, NHL1, AT4G18840, AT5G11000, AT3G04850, AT5G43200, RK3, AT1G50450, ML4, AT5G06280, AT2G25687, AT5G37070, APY1, AT3G62820, GAF1, NPH4, APT3, AT2G24755, AT1G29980, ATP-PRT2, AT1G02270, WAK1, IIL1, AT4G33985,
P5CS1, AT5G02590, TRM13, AT5G19640, AT1G49650, AT2G34310, AT1G27750, AT1G72120, AT1G09195, AT3G42110, ERF4, IRT3, AT4G25150, HSC70-1, EXO70H5, AT5G53690, AT1G30170, RRTF1, AT1G53620, AT3G23480, GRP18, AT1G11710, AT2G24460, NRPB10, AT1G72010,
CaS, AT5G10040, MEE62, AT4G39590, LRR XI-23, AT2G16190, AT2G29065, AT5G61620, GATL5, AT4G26990, AT1G04390, VAMP726, AT1G17570, CTF7, AT1G69550, FER1, AT1G13310, AT5G45880, EMB2794, EMB2654, CYP71B18, KCS3, PMAT2, AT4G23770, AT5G43745,
SESA1, AT5G03900, SARK, GATA17, AT5G27650, AT2G40560, RIPK, AT4G05540, AT3G06670, AT1G69210, AT5G11130, AT2G46220, AT3G60450, AT1G05577, AT3G01890, AT5G64110, AT1G77420, SUVH6, RPL3B, AGP5, RR20, AT3G61400, AT3G10035, OFP12, SAUR21,
Hsp70-2, AT1G23724, AT2G41250, AT4G12240, AT1G53370, AT3G02480, AT1G23300, AT1G11850, AT5G19100, AT3G23170, AT4G05170, AT3G33058, ATAF1, AT5G51300, MAPR3, AT5G22791, LAC16, AT4G32290, NEK3, AT4G37530, PTAC2, AT5G14730, AT3G17100, MC9, AT1G79010,
AT5G43030, MYB113, AT3G52100, AT4G29580, MEE50, AT3G19520, OBP4, AT1G31780, AT3G17920, AT2G04520, AT5G40545, AT3G45770, SADHU2-1, RGXT1, AT1G03920, ORC1B, AT3G47210, AT4G17430, AT3G29270, AT2G39580, AT3G61540, AAT, AT5G61490, AT5G11700, XTH14,
AT5G10690, TOC120, TRM25, AT5G53670, PUB29, ABCG34, AT1G22610, HB21, MES15, RABA2c, AT2G30160, AT3G24600, AT3G04590, AT1G28610, AT3G14920, KNAT6, AT1G53645, AT2G24735, AT3G49930, CDC48C, AT2G31410, PEX14, RAD51D, E2F3, AT2G23690,
RPF2, AT1G51310, AT2G28200, AT2G02730, CRF6, ATPC2, AT4G39404, AT4G11350, AT3G12860, AT1G19210, LSH2, AT1G23790, DJ1D, AT1G62850, MYB61, AGL65, ABCF5, AT1G02074, CESA1, AT4G10680, AT1G47340, AT1G21320, MEE16, AT1G24310, XYL1,
CLUB, AT3G09385, AT4G34950, DUF5, AT1G56120, AT1G07310, AT2G17350, SETH3, ERF2, UBC6, AT1G71980, AT4G23090, BOA, ACS9, ALDH10A9, RFNR2, CBF1, LOG2, AT1G17630, AT2G04540, KEA2, LWD2, OTP51, PUP4, AT1G79190,
AT4G14300, AT1G67570, AT1G71730, AT3G13430, AT3G26910, TBL12, UCN, AT4G39753, RAD50, RTL2, AT3G44590, AT1G69430, PIRL8, AT2G15300, AT5G40250, AT3G46070, NUDX1, PHT1;4, GUT15, HMG2, AT4G33160, HVT1, ALDH11A3, AT2G36330, AT4G35130,
PLAT3, AT2G01820, AT1G26930, AT5G01390, AT3G56250, AT1G18415, ADF10, AT5G20950, TRM27, AT2G19340, AT4G10780, IPMI2, AT5G58210, AT4G21450, GEX1, EGY2, CALS5, PSB27, RBL3, AT3G09690, AT1G56300, NTRB, LAP5, ROC1, OBP1,
MRN1, AT1G59770, AT2G40925, AT5G08540, ROPGEF3, AGO9, AT2G36580, AT5G47920, AT4G25940, FK, NUDT20, PAA1, BAM5, TUF, AT3G03272, AT5G07420, NRT2.4, CAT9, RPL24, GH9B17, AT5G19230, AT3G57500, ABCG15, AT5G56160, JLO,
GORK, AT1G51840, AT4G33980, AT5G01110, AT1G68440, AT5G48220, AT1G61610, AT5G65220, AT3G19480, AT2G37990, AT4G33230, AT1G07280, SHA, PME1, ELI3-1, APL4, AT3G60380, PHOT1, PGIP2, AT1G74780, AT3G26760, AT1G66190, ECI1, AT5G19210, ACS6,
HAT1, AT2G42370, SC3, AT1G28760, AT3G62529, AT1G19110, GolS6, AT5G44900, AT3G58290, AT1G50730, SDH5, AT2G37000, AT2G27460, AT1G60760, PLC4, HSP70, AT4G10550, OCT3, PHT3;2, AT3G12940, AT3G20300, AT5G07580, AT5G45530, MEF18, AT4G36420,
AT1G18660, TRM33, RGA1, AT5G03360, TAP38, AT4G28652, BZIP34, ATL5, AT2G46100, AT5G66580, NIP1;2, AT4G12580, KDR, AT5G46710, RALFL10, AT3G23570, MDAR6, AT5G51280, NFU1, CYP705A6, AT1G34320, AT1G14910, AT5G22460, UNE17, BXL3,
AT1G28410, AT2G02430, AT4G39270, AT1G03220, UGT71C4, DND1, AT4G18670, SUVH7, AT4G05497, TT10, AT5G62150, SVL5, CYP71B4, AT2G23090, SGT, LHCB4.3, BSK1, HOS3-1, AT1G28070, CYP78A9, AMSH2, AT5G58000, AT1G73570, AT2G37980, AT5G38260,
UBC14, AT1G46912, AT3G28958, AT1G55050, AT4G30620, AT3G44690, AT5G05965, Tic20-V, AT1G72270, CYP96A7, AT3G28480, AT5G02640, AT1G59630, AT5G12260, UGT72B3, DHDPS2, EBF2, PGSIP7, AT5G35200, HB40, AT2G28790, AT2G40250, AT1G15530, AT1G33430, AT3G13820,
AT3G26612, CLE12, AT3G61750, CHX16, AT5G05140, AT2G29040, AT1G03820, AT3G12640, AT5G66440, AT5G15940, ATL8, EIL2, AT1G03180, YLS2, AT4G31760, HAP13, GXM2, AT4G20000, AT4G19450, AT3G11690, ATGA2OX3, AT2G29020, AT3G13440, AT5G42110, ROPGEF7,
PIP1C, FUS9, TRM3, AT4G01760, VDAC4, AT5G59610, TTG2, AT3G49055, AT5G45020, DAG2, AT4G01328, AT4G21903, AT5G09210, AT3G08610, BIP3, CEN2, AT4G16640, AT3G63240, CEF, AT5G54970, AT2G25964, MS5, AT4G17070, AT4G31020, AT4G19239,
BRCA1, AT3G20180, TBL33, APL3, AT5G50900, AT2G47350, AT1G02360, BAT1, AT4G11211, AT1G33600, AT1G61795, MAP70-3, AT1G06030, AT1G15680, DGS1, 3xHMG-box1, AT1G28281, DDI1, AT1G63855, AT1G22200, RGL1, RD2, AT1G78880, AT5G60520, PUX5,
AT5G56990, AT1G62240, UNE10, AT3G47100, AT5G03130, AT3G55550, AT3G14075, PLT1, AT2G04090, AT5G27870, NAC032, PDE337, AT4G21110, RMI1, AT2G03565, AT1G67850, COR413-PM1, CYP89A9, AT1G19025, PDE329, SYP131, AT1G71520, ALA3, AT4G32205, AT1G78730,
SR34a, AT5G45740, YUC10, AT3G04920, AT2G01600, AT4G02100, AK-HSDH I, AT2G30150, AT1G30540, AT5G67350, AT1G19450, AT3G23450, AT4G08530, CRT1b, MEE26, NRPE3B, WRKY48, AT4G00955, AT5G66970, MP, CER7, ORA59, AT1G68390, AT4G28005, NIR1,
AT5G16340, AT1G17680, LARP1b, AT5G17510, AT1G56180, TSB2, AT4G29700, AT1G01930, CYP72C1, AT5G49560, NUDX26, AT1G58400, CLE10, TMM, LIL3:2, FAP3, AT1G11520, AT4G02320, EXP3, AT3G25260, AT4G04990, AT2G18193, AT5G14510, AT1G80060, CYP71A16,
AT3G63540, ckl4, AT1G30190, ATL9, EDA40, AT2G22100, GATL3, AT2G38630, AT1G11630, AT3G23330, AT1G70790, AT2G03360, HCD1, NIA2, AT4G23970, AT5G28150, NAKR2, AT2G17060, AT5G63135, OSB4, XPL1, WRR4, PRK1, MGT7, AT1G14680
